# Hermansky-Pudlak syndrome 3

Organism: Drosophila melanogaster
Source: Alliance of Genome Resources disease annotations
Evidence codes: IEA electronic annotation

A Hermasky-Pudlak syndrome that has material basis in homozygous or compound heterozygous mutation in the HPS3 gene on chromosome 3q24.

Associated genes (1):
- CG14562 (uncharacterized protein): implicated via orthology, IEA based on HPS3 (Hsa), Hps3 (Mmu)

Identifier: DOID:0060541
Synonyms: HPS3; HPS3-RELATED DISORDERS
Parent terms: is a Hermansky-Pudlak syndrome
